Plasma cells, NA
Homo sapiens, singleCellBase

Papers: Intra-and Inter-cellular Rewiring of Human Colon during Uicerative Colitis
Tissue: NA

Markers, PMID 31348891 (33):
AL109761.5, AMPD1, CCR10, CD79A, CDH15, CIBAR2, CRYBA4, DERL3, DUSP26, EAF2, FCRL5, FGF23, FKBP11, HERPUD1, IGHA1, IGHA2, IGLL1, IGLV1-50, JCHAIN, LINC00525, LINC00582, MZB1, RP11-1084E5.1, RP11-492E3.2, SEC11C,
SLC22A31, SORBS2-AS1, SPAG4, SSR4, TNFRSF17, TRIM55, UBE2J1, XBP1
